Organism: Homo sapiens
Source: ChEA3 tissue library, cervix
Content: genes co-expressed with the factor in samples of this tissue

Co-expressed genes (300):
UBXN1, PEBP1, SSR2, SRP14, RAB13, PHETA2, CHMP2A, OAZ1, BASP1, SPAG7, CD63, FAM50A, PHYH, BEX3, PMP22, ALDH9A1, HTATSF1, TCEAL4, TPM2, CAT, MAGED2, RPL15, TALDO1, AHRR, FLOT1,
FBLN5, EMC7, HNRNPH2, IFITM3, GNG11, CD99L2, GTF2F1, ERP29, ACOT1, RAB3IL1, ADI1, RAB5B, CDIPT, CRACD, CNPY3, TMED1, LGALS3, ABHD4, HIGD2A, CD99, RPL3, SHISA4, BMERB1, SLC25A6, PARVA,
SDF4, CYB5R3, NDUFB11, AC104534.3, COX4I1, TPRG1L, PRDX6, LIMK1, PAF1, ECH1, EDF1, RPL19, TEAD2, RP11-382M14.1, HSD17B10, SERF2, FKBP2, YIPF3, MTND4P24, RTL8C, RHOG, MICU1, MSRB1, TAFA1, SOD1,
SEC11A, VEGFB, ASS1P9, CMBL, SEC13, NDUFS6, HSPB8, ATP6V1E1, ANO10, GBA1, ATP5MC3, EIF3G, LSM10, SCCPDH, TCEAL9, C19orf53, DAP, RP5-860F19.8, ALAD, NUDT9, EMP3, TRIR, EID1, CCNP, FKBP7,
VAT1, MAGEA1, AKR1B1, CAB39L, THRA, CTD-2054N24.1, UCP2, PMF1, CHST14, PFDN2, GOLGA8CP, PBXIP1, TPP1, RBP4, SARAF, TCEAL1, PRG4, UBL7, COMMD9, ASS1P7, GAL, MRPL43, RNASEK, TST, RPSAP53,
HMGN5, MAPK3, GADD45GIP1, TIMP2, CNPY2, C20orf141, APEX1, RP11-42D20.1, PALLD, LDHAP7, HECTD3, TOMM6, RABAC1, ZCCHC14, CDK11B, DGCR6L, RBM42, AKIP1, CD81, RP11-336N8.2, PPIB, ASS1P11, PTMS, DAZAP2, NDUFS3,
RP11-848P1.7, PLPP1, LDHAP3, G6PC3, BFSP1, RNF113A, H2AJ, GLCCI1, BLVRB, RTL8B, MYDGF, ANXA6, PDGFD, CUEDC2, IK, MTCO1P42, COPZ2, CTB-50L17.10, RPSAP63, PIR, NUPR1, PSMB4, SYNC, TXNDC11, GPX4,
ELOB, HNRNPUL2-BSCL2, RP4-725G10.3, GYPC, CTSA, EEF1GP1, NPR2, SELENBP1, ATP5MC2, STX4, COPS6, IDH3G, RPL37P3, TWIST2, PRDX2, TRMT112, MRPL34, DDAH2, MTND5P11, PGD, MYZAP, SMPD1, MCOLN1, KRTCAP2, MRAS,
MANF, GRINA, CRTAP, ADAM12, RPL8, RP11-267D19.2, CABLES1, RBMX2, SMIM10, ECHS1, GPX1, ASS1P6, MPZ, MT-CO2, G6PD, B4GAT1, TMEM59, GPX8, MEX3A, LMAN2, KANK2, MEX3B, RHBDD2, RTL8A, PDGFRL,
MVP, QPRT, C10orf90, TCF21, TXN2, RBMXP4, ERG28, KRT8P36, TP53I3, TSR2, GLRXP3, UFC1, IGBP1, TMEM8B, SHISAL1, CCT5P2, LAGE3, SSBP3, FTL, POP7, SF3B5, COX6B1, NDUFS5, SLC35C1, PNKD,
MEIS3P2, KRT8P13, NSMCE3, GATA5, KRT18P65, COPE, ACP2, UBA52, CUTA, ATOH8, WDR83OS, ARL2, HSPB2, KRT8P45, NDUFAF3, MRFAP1L1, HTRA1, OLFML1, NENF, NR2F2, MCRS1, CLTA, CAPNS1, GREM1, GPR108,
TIMM17B, PDK2, MITF, PSMD4, PRDX5, COPS7A, ADRA1D, PALM, PLXDC2, USF2, KRT18P23, PKIG, F2R, FGG, ARF4, BORCS6, SRM, COL8A1, TLE5, RCN3, B3GNT9, MAP2K6, GET3, CTR9, NDUFA13

Transcription factor: GLMP (glycosylated lysosomal membrane protein)
